Organism: Homo sapiens
Source: ChEA3 tissue library, breast
Content: genes co-expressed with the factor in samples of this tissue

Co-expressed genes (300):
CATSPER3, CUTC, ZNF833P, RP11-187C18.3, TRMT61B, COP1, VBP1, ZKSCAN8P1, NCBP1, SPMIP6, MSH2, RNGTT, AC002985.3, ZNF146, AIFM1, AC084219.2, RHOXF1, HDDC2, NSMCE1, SLN, AMPD1, CTD-2026G22.1, GLMN, PFN4, KAT14,
CES1P1, UBA2, TNNT3, CPSF3, TTK, AQP11, MYL2, ORC3, RMP64, PUS7, PHF6, LIPT2, MYF6, TRDN, NIF3L1, DEPDC1B, TOMM20L, DCLRE1CP1, UTP14A, ZMYM1, SEL1L2, AC068533.7, RP11-23J9.7, AFG3L2, ZHX1-C8orf76,
ZBED8, MYOT, SUPT16H, IMMT, SAE1, METAP1, GCSHP5, NDUFV2, TXNRD3, RP5-874C20.8, CDCA2, ME1, MTIF3, RAD54L, RPE, C4orf46, MAK16, DHRS7C, TRIM63, COQ2, SLC25A32, ZNF510, SLC25A14, PSMD10, ART5,
MCM6, TOPBP1, SYNCRIP, MBLAC2, AC010547.9, MAP3K7, PPAT, CTPS1, HTATSF1, NUP54, GPSM2, MIOS, GTF3C3, FNDC5, ORC5, ZNF77, LMNB1, MTERF3, SLC25A43, PMF1-BGLAP, RAD54B, STIL, MTMR7, CHCHD3, CRYZ,
HMGN2, FABP4, PLK4, SNX5, FGF16, INTS9, EIF3E, OTUD6B, CENPI, SF3A3, RPRD1A, NAE1, GEMIN5, ZZZ3, XRCC5, CKAP2, FAM199X, SMARCA5, NSMCE4A, XRN2, BLM, RAD17, XPO1, MRPL19, SNX7,
INTS10, ANGPTL8, MTFR2, TIMCC, ZFP1, POLR3F, RP11-343C2.11, CANX, INMT-MINDY4, WRN, SNX4, MTIF2, HAUS6, ARPC4-TTLL3, MAIP1, MASTL, KIF25, PSMD14, INTS14, NARS2, KIF20A, NSMAF, YES1, CDC7, FUBP1,
YWHAQ, TNNI1, COX7A2, SLC25A5, ZNF354A, SKA3, PLA2G12AP1, DEPDC1, TEX10, ENOPH1, STARD7, ASF1B, SLC25A1P5, WDCP, GLRX2, TFB2M, ZNF227, DBF4, RFC3, SAMTOR, SOCS4, HNRNPR, KTI12, RCC1, POLR1B,
MELK, MSL3B, ZFP69B, MSH6, PBK, HSPD1, TDP1, LRPPRC, ZNF627, TCFL5, TRUB1, TCP1, ZMYM4, CSTF2, CBFB, DCAF13, OCRL, KIF4A, AIMP1, TTC13, SBK3, NANP, ABCE1, MMP27, NUDCD1,
CHCHD4, SERBP1, SLC25A13, ABCB7, HDX, MRPL15, MAGOH, VPS26A, RINT1, AL022067.1, CTD-2528L19.4, DECR1, MMADHC, CCT4, RDH14, RP11-15K19.2, HNRNPC, DNA2, TRMT10A, RPS7, TMLHE, HNRNPA1P16, NCAPG2, NRAS, MMGT1,
H2AZ1, HFM1, BTF3L4P2, SNX14, SF3B6, COX7A1, ATP5PB, ASNSD1, NOL10, ZNF322, ZNF180, RPL39, TSN, MNAT1, XPO4, MATR3, PDIA6, PDIK1L, DARS2, POLR3C, ASPH, OSGIN2, POP1, PCNA, C1QBP,
ZBTB33, RP11-390F4.2, CENPH, GRSF1, DHX9, CMC4, AUNIP, MRPL50, ZNF670, VTA1, BOD1, HS2ST1, VRK1, PEX3, CACYBP, CCT3, NUP58, FASTKD3, LRRC40, TNNI2, ZBED8L, NPM1, NBN, RARS1, FANCI,
KIF23, AGPAT5, ARHGAP11A, RBM45, RP11-488L18.3, NDC1, CCT5, RBAK, MCMBP, LHX4, BUD31, TRMT1L, PARS2, ERCC6L, KHDRBS1, RAB23, NSMCE2, USP39, PI4K2B, CUL2, CDC25C, TPRKB, RRM2, AL365273.1, RARS2

Transcription factor: ZFP69 (ZFP69 zinc finger protein)
